Disease: dyskeratosis congenita
Species: Rattus norvegicus
Database: Alliance of Genome Resources disease annotations
Description: A skin disease characterized by cutaneous pigmentation, premature graying, dystrophy of the nails, leukoplakia of the oral mucosa, continuous lacrimation due to atresia of the lacrimal ducts, often thrombocytopenia, anemia, testicular atrophy in the male carriers and predisposition to cancer.
Identifier: DOID:2729
Parent terms: is a digenic disease; is a Skin Abnormalities; is a Genetic Skin Diseases
Child terms with annotated genes: digenic dyskeratosis congenita (1); Autosomal Dominant Dyskeratosis Congenita (4); Autosomal Recessive Dyskeratosis Congenita (6)
Evidence codes: IEA electronic annotation

Associated genes (9):
- Gar1 (GAR1 ribonucleoprotein): implicated via orthology, IEA based on gar1 (Dre)
- Nop10 (NOP10 ribonucleoprotein): implicated via orthology, IEA based on nop10 (Dre)
- Wrap53 (WD repeat containing, antisense to TP53): implicated via orthology, IEA based on WRAP53 (Hsa)
- Dkc1 (dyskerin pseudouridine synthase 1): implicated via orthology, IEA based on DKC1 (Hsa), Nop60B (Dme); IEA based on DKC1 (Hsa), Dkc1 (Mmu), Nop60B (Dme)
- Tinf2 (TERF1 interacting nuclear factor 2): implicated via orthology, IEA based on Tinf2 (Mmu)
- Tp53 (tumor protein p53): implicated via orthology, IEA based on Trp53 (Mmu)
- Dclre1b (DNA cross-link repair 1B): implicated via orthology, IEA based on DCLRE1B (Hsa)
- Nop10l1 (NOP10 ribonucleoprotein like 1): implicated via orthology, IEA based on nop10 (Dre)
- Ten1 (TEN1 subunit of CST complex): implicated via orthology, IEA based on Ten1 (Mmu)

Further genes annotated to more specific terms (7):
- Acd (ACD, shelterin complex subunit and telomerase recruitment factor)
- Nhp2 (NHP2 ribonucleoprotein)
- Parn (poly(A)-specific ribonuclease)
- Rtel1 (regulator of telomere elongation helicase 1)
- Terc (telomerase RNA component)
- Tert (telomerase reverse transcriptase)
- Tyms (thymidylate synthetase)
